Organism: Homo sapiens
Source: DisGeNET, all sources
Class: Finding

Score 0.1 to 0.3 (82):
- ABL1 (ABL proto-oncogene 1, non-receptor tyrosine kinase)
- ATP6V1E1 (ATPase H+ transporting V1 subunit E1)
- ATR (ATR checkpoint kinase)
- BBS1 (Bardet-Biedl syndrome 1)
- BMP2 (bone morphogenetic protein 2)
- CBS (cystathionine beta-synthase)
- COL2A1 (collagen type II alpha 1 chain)
- COL3A1 (collagen type III alpha 1 chain)
- CREBBP (CREB binding lysine acetyltransferase)
- DHCR7 (7-dehydrocholesterol reductase)
- DVL1 (dishevelled segment polarity protein 1)
- DVL3 (dishevelled segment polarity protein 3)
- EDN1 (endothelin 1)
- EDNRA (endothelin receptor type A)
- EP300 (EP300 lysine acetyltransferase)
- FBN1 (fibrillin 1)
- FGFR1 (fibroblast growth factor receptor 1)
- FGFR3 (fibroblast growth factor receptor 3)
- FGFR2 (fibroblast growth factor receptor 2)
- GJA1 (gap junction protein alpha 1)
- GNAI3 (G protein subunit alpha i3)
- LMNA (lamin A/C)
- TRIM37 (tripartite motif containing 37)
- MYH3 (myosin heavy chain 3)
- NONO (non-POU domain containing octamer binding)
- NOTCH3 (notch receptor 3)
- ROR2 (ROR family WNT receptor 2)
- OCRL (OCRL inositol polyphosphate-5-phosphatase)
- PEX1 (peroxisomal biogenesis factor 1)
- PEX6 (peroxisomal biogenesis factor 6)
- PLCB4 (phospholipase C beta 4)
- PLOD1 (procollagen-lysine,2-oxoglutarate 5-dioxygenase 1)
- POLD1 (DNA polymerase delta 1, catalytic subunit)
- MASP1 (MBL associated serine protease 1)
- RPL10 (ribosomal protein L10)
- RPS6KA3 (ribosomal protein S6 kinase A3)
- SET (SET nuclear proto-oncogene)
- SMS (spermine synthase)
- SOX5 (SRY-box transcription factor 5)
- TAF6 (TATA-box binding protein associated factor 6)
- TGFBR1 (transforming growth factor beta receptor 1)
- TRIO (trio Rho guanine nucleotide exchange factor)
- TRPS1 (transcriptional repressor GATA binding 1)
- WNT5A (Wnt family member 5A)
- PCGF2 (polycomb group ring finger 2)
- NAA10 (N-alpha-acetyltransferase 10, NatA catalytic subunit)
- BANF1 (barrier to autointegration nuclear assembly factor 1)
- KMT2B (lysine methyltransferase 2B)
- TECPR2 (tectonin beta-propeller repeat containing 2)
- AMMECR1 (AMMECR nuclear protein 1)
- MED12 (mediator complex subunit 12)
- HUWE1 (HECT, UBA and WWE domain containing E3 ubiquitin protein ligase 1)
- ZMPSTE24 (zinc metallopeptidase STE24)
- IL1RAPL1 (interleukin 1 receptor accessory protein like 1)
- TAB2 (TGF-beta activated kinase 1 (MAP3K7) binding protein 2)
- SATB2 (SATB homeobox 2)
- SPECC1L (sperm antigen with calponin homology and coiled-coil domains 1 like)
- GRIP1 (glutamate receptor interacting protein 1)
- SETBP1 (SET binding protein 1)
- AHDC1 (AT-hook DNA binding motif containing 1)
- DSE (dermatan sulfate epimerase)
- NSDHL (NAD(P) dependent 3-beta-hydroxysteroid dehydrogenase NSDHL)
- ZDHHC9 (zDHHC palmitoyltransferase 9)
- BCOR (BCL6 corepressor)
- SETD5 (SET domain containing 5)
- KIF15 (kinesin family member 15)
- CCDC47 (coiled-coil domain containing 47)
- SNX14 (sorting nexin 14)
- PIEZO2 (piezo type mechanosensitive ion channel component 2)
- XYLT1 (xylosyltransferase 1)
- UPF3B (UPF3B regulator of nonsense mediated mRNA decay)
- CCDC28B (coiled-coil domain containing 28B)
- EHMT1 (euchromatic histone lysine methyltransferase 1)
- FRAS1 (Fraser extracellular matrix complex subunit 1)
- ASXL3 (ASXL transcriptional regulator 3)
- SHANK3 (SH3 and multiple ankyrin repeat domains 3)
- SCARF2 (scavenger receptor class F member 2)
- C12orf57 (chromosome 12 open reading frame 57)
- AMER1 (APC membrane recruitment protein 1)
- LGI4 (leucine rich repeat LGI family member 4)
- FLCN (folliculin)
- FREM2 (FRAS1 related extracellular matrix 2)

Disease: Tooth Crowding
UMLS: C0040433
